Organism: Homo sapiens
Source: Harmonizome dataset Pathway Commons Protein-Protein Interactions
Set type: interacting protein
Association: protein-protein associations from low-throughput or high-throughput protein-protein interaction data
Measurement: association by data aggregation

Genes (53):
GNAT1, S100A4, HNRNPA1, HNRNPAB, E2F4, PSIP1, HSPA1B, HNRNPD, XRCC6, CALM1, GTF2F2, PPP1R8, HNRNPDL, CWC27, TKFC, HNF4A, DNAJC8, DENR, HMGB2, ANXA1, MAPK3, UBC, PTBP1, EIF2S3, RAC1,
ANXA2, EIF2AK2, CDC42, RCC1, HMGB1, HMGB3, MAPK1, ALB, PCBP1, HNRNPL, APP, EEF2K, CDK1, OLA1, SYNCRIP, ACADVL, SSB, GAPDH, APEX1, TAF1, MTOR, EIF4A3, NUCLEOLIN, GBP1, EIF2S2,
NPEPPS, HMGA1, PA2G4

Gene set: METAP2
methionyl aminopeptidase 2. This gene is a member of the methionyl aminopeptidase family and encodes a protein that binds 2 cobalt or manganese ions. This protein functions both by protecting the alpha subunit of eukaryotic initiation factor 2 from inhibitory phosphorylation and by removing the amino-terminal methionine residue from nascent protein. Increased expression of this gene is associated with various forms of cancer and the anti-cancer drugs fumagillin and ovalicin inhibit the protein by irreversibly binding to its active site. A pseudogene of this gene is located on chromosome 2. [provided by RefSeq, Jul 2008] (NCBI Entrez Gene Database, 10988)
Link: http://www.ncbi.nlm.nih.gov/gene/10988
